FOXJ2 (forkhead box J2)
Homo sapiens, ChEA3 tissue library, breast

Content: genes co-expressed with the factor in samples of this tissue

Co-expressed genes (300):
ZNF384 ATF7 WASF2 KLF11 WNK1 NCOA6 RNF38 SCAF4 SELENON PHF21A CCNI LPCAT3 FOXJ3 KLF3 CRTC3 GATAD2B MEF2D CASP2 NFIX TGOLN2 ETV6 C1orf198 SPEN EIF4EBP2 PHC1P1
SRCAP PRDM2 TAB2 CREB3L2 ATF7IP EP300 SP2 ZMIZ1 BCORL1 CREBBP BICRAL MEF2A IRF2BP2 MTRNR2L6 TPP1 HCFC1 RP11-1113L8.6 MBNL2 SERTAD2 UBAP2L TCF7L2 PER3 EFCAB14 R3HDM2 SKI
MED12 SMARCA2 RERE PATL1 MTMR12 RHOA PRMT2IP RAPH1 SEC14L1 PTPN12 ZNF521 ZNF518B TULP3 ERC1 NCOA1 MED14 SH3PXD2B ARHGAP21 GOLGA7 NFAT5 ARHGAP17 ATN1 MARF1 YY1AP1 MAML2
COPS7A POM121 WBP11 LATS1 NUP214 CCDC97 CYRIA KMT2E NOL4L IQSEC1 HIVEP1 TNFRSF1A PCIF1 KAT6A RNF111 PEX5 TENT4A KIAA1671 DCAF12 SOS1 IRF2 TP53BP2 SPRED2 FBXO7 POM121C
STK35 ITGA9 MTMR10 WDTC1 BET1L MTRNR2L8 ANKS1A DYM SF3A1 SLC2A3P1 SRRM1 GORASP2 ZDHHC9 TMEM214 PROSER1 ATXN7L1 SETD2 CSNK2A2 DENND5A GLIPR2 DAB2 SESTD1 MTMR3 ARHGEF6 EPB41L2
RP11-577H5.5 ADCY3 ATP2B4 KIAA1217 SUSD6 RP11-598P20.3 FXYD6 SAMD4B LRP6 PLAGL2 HNRNPUL1 CYB5R3 NINJ2 ARHGEF7 FYCO1 RASA3 QRICH1 ABHD4 MAP4 TLN1 ZFP36L1 FTH1P16 MAPK1 ZHX2 UBQLN2
MTCL2 HDAC4 CNOT1 MEF2C GPATCH8 EPAS1 FCHSD2 AGPAT1 CD302 F8 SNRK ANKRD17 MTF1 WASF3 KDM6B PECAM1 EPB41 RBM33 SETD5 SMARCC1 SMG7 USB1 ARF1 N4BP1 SEPTIN3
WASL NFIL3 PHF8 NCK2 RNF24 DDR2 AFF1 VCL UBAP2 GPRC5B STAT3 ARHGEF11 PEAR1 CD93 TSPAN18 ITPKB STX11 DDI2 NID1 ZEB2 C1RL STXBP1 MLLT10 SNN SH3GLB1
MXD1 TUBGCP3 ARID1A CREB5 WWTR1 FBXL14 ZCCHC14 RGL1 NR1D1 ZNF318 USF3 KCTD7 ARHGEF3 EIF4ENIF1 ATF2 ZMYM3 FOXO3 KLF9 NCOR2 MYLK LYST OCLM RP11-835E18.4 DPYSL2 BEX4
LRRC32 RHBDD1 MYADM FLI1 ZBTB21 IDS DIRAS1 ADORA2A PRKG1 DCAF1 MAPRE2 MAP2K5 RAPGEF5 ZNF609 UBE2J1 ADPRH ECE1 BCL2L2 LHFPL2 PRELP MYOM1 SAP130 ACVR1 KIF1B PRPF8
ZNF592 ABL1 SMAD1 EGF PLEKHG1 SEC31A IRAK3 KLHDC8B BRWD3 R3HDM1 PELI1 HIVEP2 UBE4B PUM1 ARHGAP6 RBFOX2 GNB1 ZBTB4 C2CD2 BRPF3 GAB2 AVPR1A PHF12 IGSF10 RAPGEF1
ETV3 GAB1 RP11-157L3.6 ASAP1 GRK3 MRTFB C1R GAS7 ZNF853 GIPC3 ADGRA2 SSH2 PLPP3 PRRC2C DOCK9 TM4SF18 KCTD12 STIM1 AGO1 PPP1R12B PHACTR4 DMTN F8A3 MPZL1 DCP1B
